Gene list: SKOV3-ovary
Species: Homo sapiens
Database: Enrichr library Achilles fitness
Set type: genes whose shRNA knockdown changes the fitness of a cancer cell line more than in other lines
Resource: http://www.broadinstitute.org/achilles

Fitness increased (169):
NR2F6, GFUS, GUCY1B2, HBA2, TRIM34, CLSTN2, PEX1, COPS2, TNPO3, SYTL2, IGF2R, GTF3C4, APOM, AP4S1, ATP10A, GYS2, PTPA, ADGRE5, CABP1, GZMH, NUP107, PTGER1, TAS2R5, GMDS, NUP98,
PHLPP1, KCNA6, RAB6B, RACGAP1, BLOC1S5-TXNDC5, ADORA1, HRK, LONP1, TRIM6-TRIM34, MUL1, SLC16A1, OGFOD1, PLCD3, TAF13, SMARCA4, ALG12, UBE2R2, SLC16A5, PIN1, RRAGB, ITGA4, ZFR, CX3CL1, BCR, VN1R5,
UGP2, TMX3, AGFG1, BMP6, NXF1, MS4A2, RNF138, SEC24B, ITGA6, ANKEF1, DECR1, NFRKB, FDPS, PIK3R6, TRIM60, EPX, PTGR2, ELAC2, SERPINB5, SLC25A27, MRGPRF, RPP25, TXNDC17, MRPL37, SIRT1,
CCL14, CLXN, HMGB1, VHLL, TXNDC5, CETN3, CXCR6, IL1B, HSPA8, SLCO4A1, TIAM1, NGB, METRN, CYP17A1, SLIT2, SRGAP3, CD209, UBR5, IL20, CD99, RNASEH2A, MLC1, AGBL3, IL13, POLG2,
EXOSC4, SGCB, HBA1, ARHGAP29, RB1, EBNA1BP2, HADHB, PPP4C, SLC7A2, RNF149, SNX15, FIP1L1, H4C13, LZIC, DPF2, MAP2, SET, CYBRD1, TMPRSS11B, LYPLA1, METTL14, UCP3, KRT1, SCNN1G, PFN4,
PKHD1, MXD3, EXO1, ZKSCAN4, NPTN, VCP, CD58, TAS2R45, MAP2K6, LPAR4, RABEP1, KCNJ2, DDX19B, NDUFAB1, GLP2R, KAT6A, RAB43, CCNJ, ERCC1, SLC39A13, SETBP1, HEY2, SUZ12, CPLANE2, EPHA5,
NDUFA8, SRSF2, SFXN2, PMM1, IL3RA, NDUFA10, OGFOD2, PTGER3, HSPA9, MICU1, KIR3DX1, UQCRC2, APOO, NONO, PCBP1, MPG, NR4A3, PRPF38B, KLK1

Fitness decreased (57):
RPSA, IFNLR1, SEM1, QARS, PSMC2, ARF4, CDKN1A, CHST12, INSRR, SLC22A12, EIF4A1, NUP155, SLC29A3, BMP7, IGFBP5, ZNF460, FGD1, ZNF579, EPHA7, EEF1A1, PIK3CA, DDB2, CRK, STON1, WARS1,
ACR, ZNF729, MYH9, NTRK3, RAD23A, NUP205, DDX18, GPN3, CBLB, HOXA6, TAS1R1, MED16, ARF1, PAX8, ZNF257, SMU1, RPS6KC1, POLR3B, ADCK1, CCT6A, PER2, ACTR3, NFKBIA, SLC37A1, SAE1,
ZNF138, PAFAH1B1, CST11, RPS6, RAC1, DNAJC6, LILRB1
